# REM sleep behavior disorder

Organism: Homo sapiens
Source: Enrichr library Jensen DISEASES
Set type: genes associated with a disease
Resource: http://diseases.jensenlab.org/

Genes (12):
- SLC17A5 (solute carrier family 17 member 5)
- TCOF1 (treacle ribosome biogenesis factor 1)
- LRRK2 (leucine rich repeat kinase 2)
- PNMA2 (PNMA family member 2)
- HCRT (hypocretin neuropeptide precursor)
- LOC100507003
- SLC6A3 (solute carrier family 6 member 3)
- HYI (hydroxypyruvate isomerase (putative))
- CAND1 (cullin associated and neddylation dissociated 1)
- RND1 (Rho family GTPase 1)
- FXYD1 (FXYD domain containing ion transport regulator 1)
- ATG4C (autophagy related 4C cysteine peptidase)
